Organism: Homo sapiens
Source: MSigDB 2026.2.Hs, GO biological process

Members (32):
- SMOX (spermine oxidase)
- PAH (phenylalanine hydroxylase)
- TGFB2 (transforming growth factor beta 2)
- TH (tyrosine hydroxylase)
- OAZ1 (ornithine decarboxylase antizyme 1)
- PRG3 (proteoglycan 3, pro eosinophil major basic protein 2)
- PAOX (polyamine oxidase)
- SRM (spermidine synthase)
- PARK7 (Parkinsonism associated deglycase)
- ODC1 (ornithine decarboxylase 1)
- DAO (D-amino acid oxidase)
- GATA3 (GATA binding protein 3)
- KL (klotho)
- ASMT (acetylserotonin O-methyltransferase)
- SULT1A2 (sulfotransferase family 1A member 2)
- SAT1 (spermidine/spermine N1-acetyltransferase 1)
- PNMT (phenylethanolamine N-methyltransferase)
- OAZ3 (ornithine decarboxylase antizyme 3)
- DDC (dopa decarboxylase)
- AZIN2 (antizyme inhibitor 2)
- AANAT (aralkylamine N-acetyltransferase)
- NT5DC2 (5'-nucleotidase domain containing 2)
- GCH1 (GTP cyclohydrolase 1)
- VPS35 (VPS35 retromer complex component)
- OAZ2 (ornithine decarboxylase antizyme 2)
- INSM1 (INSM transcriptional repressor 1)
- DBH (dopamine beta-hydroxylase)
- AMD1 (adenosylmethionine decarboxylase 1)
- SMS (spermine synthase)
- AZIN1 (antizyme inhibitor 1)
- HDC (histidine decarboxylase)
- SNCA (synuclein alpha)

Gene set: GOBP_AMINE_BIOSYNTHETIC_PROCESS
amine biosynthetic process
Exact source: GO:0009309
